OGFRL1
Homo sapiens, miEAA, NPInter mature

microRNAs (30):
- hsa-miR-515-3p
- hsa-miR-200a-3p
- hsa-miR-609
- hsa-miR-7-2-3p
- hsa-miR-4289
- hsa-miR-200c-3p
- hsa-miR-550a-3p
- hsa-miR-200b-3p
- hsa-miR-219a-1-3p
- hsa-miR-302a-3p
- hsa-miR-616-3p
- hsa-miR-548d-3p
- hsa-miR-193a-3p
- hsa-miR-944
- hsa-miR-3145-3p
- hsa-miR-216b-5p
- hsa-miR-664a-3p
- hsa-miR-579-3p
- hsa-miR-182-3p
- hsa-miR-3065-3p
- hsa-miR-4272
- hsa-miR-570-3p
- hsa-miR-578
- hsa-miR-216a-3p
- hsa-miR-1182
- hsa-miR-495-3p
- hsa-miR-519e-3p
- hsa-miR-4279
- hsa-miR-7-1-3p
- hsa-miR-548x-3p
